Gene list: MP_ABSENT_VERTEBRAL_ARCH
Species: Mus musculus
Database: MSigDB 2026.2.Mm, Mammalian Phenotype Ontology
Description: loss of the dorsal part of a vertebra, consisting of a pair of pedicles, a pair of laminae, and seven processes (four articular processes, two transverse processes, and one spinous process)
Exact source: MP:0004603

Members (7):
Brd2, Grhl3, 4933434E20Rik, Nog, Chtop, Bmper, Gas2l2
